microRNA set: very-low-density lipoprotein particle (GO:0034361)
Species: Rattus norvegicus
Database: miEAA, GO Annotations indirect mature

microRNAs (1):
- rno-miR-30a-5p
